microRNA set: PELO
Species: Homo sapiens
Database: miEAA, miRTarBase mature

microRNAs (18):
hsa-miR-3127-3p, hsa-miR-6826-3p, hsa-miR-16-5p, hsa-miR-4778-3p, hsa-miR-6875-3p, hsa-miR-4659b-3p, hsa-miR-34c-3p, hsa-miR-6509-5p, hsa-miR-6756-3p, hsa-miR-25-3p, hsa-miR-4999-3p, hsa-miR-221-3p, hsa-miR-548ao-3p, hsa-miR-4659a-3p, hsa-miR-6768-5p, hsa-miR-331-5p, hsa-miR-6832-3p, hsa-miR-561-3p
